Gene list: NCIH358
Species: Homo sapiens
Database: Harmonizome dataset CCLE Cell Line Gene CNV Profiles
Set type: cell line
Association: gene-cell line associations by copy number variation of gene across cell lines
Measurement: copy number variation by microarray

High copy number (528):
ATP5ME, MYL5, SLC49A3, PDE6B, PCGF3, ATG4B, DTYMK, LOC100129917, ING5, METTL14, CEP170P1, SEC24D, CPLX1, D2HGDH, GOLGA6L9, RPS17, UBE3A, CTXN2, SLC12A1, DUT, NDUFAF4P1, COPS2, MIR4716, SECISBP2L, FBN1,
UBE2Q2P2, SLC24A5, MYEF2, SNORD115-44, SNORD115-42, SNORD115-47, SNORD115-45, SNORD115-40, SNORD115-41, SNORD115-48, EID1, CEP152, SHC4, PKD1P1, GALK2, MIR4715, SNORD115-1, SNORD115-30, SNORD115-35, SNORD115-33, SNORD115-25, SNORD115-34, SNORD115-37, SNORD115-28, PWAR4,
SNORD115-24, SNORD115-22, SNORD115-23, SNORD115-20, SNORD115-26, SNORD115-38, SNORD115-39, SNORD115-17, SNORD115-16, SNORD115-19, SNORD115-27, SNORD115-14, SNORD115-13, SNORD115-18, LINC00929, ATP10A, PWAR1, SNORD115-2, SNHG14, SNORD115-32, SNORD115-31, SNORD115-21, SNORD115-15, SNORD116-8, SNORD116-5,
SNORD116-7, SNORD116-2, SNORD116-4, SNORD116-10, SNORD116-28, SNORD116-25, SNORD116-27, SNORD116-21, SNORD116-29, SNORD116-15, SNORD116-20, SNORD116-12, SNORD116-1, SNORD116-19, SNORD116-22, SNORD116-14, SNORD116-11, SNORD116-23, SNORD116-17, SNORD116-16, SNORD116-24, SNORD116-6, SNORD116-13, SNORD116-26, SNORD116-18,
PWARSN, PWAR5, SNORD108, SNORD107, SNORD116-9, SNORD116-3, SNORD64, TSPAN7, GABRB3, SNURF, LOC100128714, NPAP1, SNORD115-3, SNORD115-4, SNORD115-6, SNORD115-7, SNORD115-8, PWRN1, MAF, SNRPN, CIBAR2, LOC400548, LOC727710, LINC00311, MIR5093,
ARPP19, ATOSA, MYO5A, SNORD115-43, SNORD115-36, SNORD115-29, SNORD115-11, SNORD115-10, SNORD115-12, SNORD115-9, SNORD115-5, MIR3182, ZDHHC7, KIAA0513, DYNLRB2, SYCE1L, SNORD109B, SNORD109A, ZNF518B, TAPT1-AS1, ZBED11, TAPT1, FGFBP1, FGFBP2, COX4I1,
CLMB, MIR1910, GINS2, CRISPLD2, GSE1, FBXL5, GABRA4, COX7B2, COMMD8, C1QTNF7, BST1, CD38, HSBP1, CLRN2, QDPR, CLNK, KLHL36, COTL1, EMC8, HSD17B2, HSDL1, DNAAF1, MIR572, HS3ST1, PIGG,
ZNF721, ZNF876P, ZNF141, SLC2A9, OSGIN1, LINC01085, LOC100129617, DCAF16, NCAPG, MIR4719, MED28, FAM184B, USP10, CC2D2A, NOMO3, MEAK7, KCNG4, HSP90AB2P, WFDC1, TAF1C, ADAD2, SDR42E1, MLYCD, MBTPS1, NECAB2,
CPEB2, CPEB2-DT, ZNF732, LCORL, ATP10D, MPHOSPH6, NUDT7, ADAMTS18, LDB2, NKX3-2, LINC01097, LINC01096, MIR5091, ATP2C2, PROM1, SLC38A8, PHOX2B, TERF2IP, KARS1, CNGA1, NIPAL1, TXK, IRF8, PDS5A, MIR4720,
SEMA6D, GAN, MIR3138, RAB28, KIZ, DTHD1, SLC10A4, GABRB1, NFXL1, CORIN, ZAR1, CENPN, ATMIN, C16orf46, GCSH, SMIM14, UGDH-AS1, LOC401127, UGDH, CLEC3A, BOD1L1, PTTG2, DHX15, SHISA3, PLCG2,
CMC2, WDR1, BCO1, ENTPD6, ABCA11P, LOC344967, NKX2-4, LGI2, SEPSECS, SEPSECS-DT, CCDC149, LIAS, RPL9, SLAIN2, SYNDIG1, ARAP2, MIR548I2, GABRG1, LIMCH1, TMEM156, MIR574, KLHL5, FAM114A1, MIR573, LOC100505912,
FLJ33581, MIR4275, PGCKA1, VSX1, ACSS1, LOC284798, VAT1L, DRD5, PGM2, RELL1, TBC1D1, GGTLC1, PPARGC1A, CDH13, BEND4, GRXCR1, TBC1D19, PWRN2, DCAF4L1, SMIM20, SLC30A9, STIM2, TMEM33, MIR4802, SOD3,
LAP3, UBE2K, NKX2-2, PI4K2B, XRN2, GABRA2, SLIT2-IT1, WDR19, CST7, UCHL1, APMAP, KLB, RFC1, PKD1L2, KLF3-AS1, KLF3, PYGB, TLR1, TLR6, TLR10, KCNIP4-IT1, GBA3, ADGRA3, CST2, CST5,
MIR4798, CHRNA9, RHOH, ATP8A1, CCKAR, RBPJ, N4BP2, SEL1L3, OCIAD1, ANAPC4, MON1B, PAX1, UGT2B17, NSUN7, NCOR1P1, PACRGL, HTRA3, MIR4801, CNTNAP4, NWD2, FLJ36777, GRPEL1, TADA2B, LOC100129931, CFAP184,
MIR4454, MIR218-1, CISD2, UBE2D3, CST9L, GUF1, GNPDA2, OCIAD2, CST1, AFAP1-AS1, TBC1D14, AFAP1, ZCCHC4, PSAPL1, SLC34A2, YIPF7, RBM47, LINC01432, SH3TC1, GPR78, ACOX3, CSTL1, MIR663A, MIR663AHG, TRMT44,
CST11, SLC9B1, NFKB1, MIR378D1, SLC9B2, CST13P, LINC01587, EVC2, DDIT4L, CYTL1, MSX1, BDH2, NSG1, CST9, CST3, HMX1, LOC650293, WFS1, LOC285484, JAKMIP1, EMCN, STX18, LOC100133461, CST4, CMIP,
ABLIM2, TMEM128, ZBTB49, LYAR, EVC, APBB2, CPZ, NANP, BLOC1S4, S100P, MRFAP1L1, CWH43, THBD, SSTR4, LOC93622, MRFAP1, MAN2B2, GZF1, NAPB, NXT1, STX18-AS1, MAP1LC3B, C16orf95, H2AZ1, LOC256880,
ADRA2C, TACR3, FBXO31, FAM182B, DNAJB14, DAPP1, LAMTOR3, MAGEL2, CENPE, MIR4274, FRYL, LINC00656, OTOP1, CD93, MTTP, TRMT10A, ABHD12, MANBA, CST8, CFAP99, CRMP1, LINC01216, ZNF337, NDN, KIAA0232,
PPP2R2C, KLHDC4, JPH3, SLC7A5, CA5A, RNF4, PPP3CA-DT, LRPAP1, LOC284788, LINC00261, FOXA2, ADH7, ARHGEF38, C4orf17, SLC75A1, NOP14, ADD1, NOP14-AS1, HTT-AS, GRK4, BANP, GIMD1, AIMP1, SLC39A8, NINL,
CXXC4, PCDH7, MXD4, MIR4800, HAUS3, ZFYVE28, TNIP2, GSTCD, MIR5189, ZFPM1, HGFAC, LINC00955, USP17L10, USP17L29, USP17L26, USP17L11, USP17L27, USP17L24, USP17L12, USP17L18, USP17L5, USP17L6P, USP17L21, USP17L28, USP17L22,
USP17L30, USP17L20, USP17L25, USP17L19, USP17L9P, USP17L17, USP17L15, USP17L13, TET2, FAM86EP, ZCCHC14, PPP3CA, COPS4, PLAC8, LOC100287036, ARHGEF38-IT1, MVD, CYBA, IL17C, COQ2, HPSE, PPA2, ADH1A, ADH1C, ADH1B,
PCNAP1, GPAT3, ADH6

Low copy number (224):
FOXB1, URAD, CDX2, PDX1, AADAC, DUSP16, DGKB, CSH1, LOC646214, CXADRP2, AVEN, RPL23AP7, ATP5F1EP2, GRK3, CDH7, FLT3, ZNF208, ZNF492, GOLGA2P9, ZNF98, ZNF729, ZNF676, MED26, LHX4, ZNF99,
LOC642236, NF1P2, ZNF438, SMCO2, LOC390705, SETBP1, OR4A47, OR4N3P, OR4C3, OR4B1, OR4X1, OR4S1, OR4X2, AGBL2, FNBP4, REREP3, THOC3, ZNF257, NDUFS3, PTPMT1, C1QTNF4, KBTBD4, FAM180B, MTCH2, TRIM51G,
TRIM49B, OR4C45, NUP160, LOC100507205, MIR129-2, MIR670, HNRNPKP3, API5, OR4C13, OR4C12, SNORD67, MIR5582, SEC14L1P1, C11orf96, PRSS37, HSD17B12, ACCS, CSTPP1, LINC00558, TP53, FOLH1, CELF1, TTC17, LRP4-AS1, TRIM64C,
CREB3L1, CHRM4, MIR4688, DGKZ, MDK, OR9A4, CLEC5A, MADD, MYBPC3, PSMC3, RAPSN, ACP2, NR1H3, TAS2R3, TAS2R4, TAS2R5, DDB2, ARFGAP2, PACSIN3, EXT2, ACCSL, CD82, GOLGA8DP, MIR3973, FJX1,
LOC646813, CKAP5, ZNF408, MIR3160-1, MIR3160-2, TAS2R38, SLC39A13, ALKBH3-AS1, ALKBH3, ALX4, FREY1, LARGE2, PEX16, RAG1, RAG2, MAPK8IP1, MOXD2P, TRAF6, SLC35C1, CRY2, SPINT4, F2, ARHGAP1, SYT13, LRP4,
LOC93432, TRIM44, CSTF3, CSTF3-DT, GOLGA6L6, C11orf91, GOLGA8CP, ATG13, PRSS58, MIR1343, ELF5, LINC02716, TP53I11, LOC100507384, LOC221122, EIF3M, RCN1, DEPDC7, FBXO3, CRHR1, HIPK3, LINC00294, HARBI1, AMBRA1, CAT,
NBEAP1, CCDC73, PRRG4, PAX6-AS1, CD99, LINC00102, CD99P1, FAR2, ERGIC2, LMO2, NAT10, LINC01193, OR4N4, COMMD9, KIAA1549L, HERC2P7, CD44, APIP, PRDM11, TCP11L1, QSER1, IFTAP, CAPRIN1, SLC14A2, DHRSX,
ZBED1, PAMR1, GOLGA8EP, SLC5A12, EHF, CHST1, LIN7C, BBOX1, CCDC34, BDNF-AS, ASMT, AKAP17A, PHF21A, P2RY8, ASMTL, IL3RA, MIR3690, ASMTL-AS1, SLC25A6, CRLF2, CSF2RA, OVCH1, HERC2P3, PAX6, PTPRJ,
ROBO1, FIBIN, PDHX, BDNF, SLC1A2, LOC441601, TSPAN18, MUC15, ARL14EP, FSHB, MIR610, CHEK2P2, GSTM2, RNU6-16P, KCNA4, LGR4, KIF18A, DCDC1, WT1, IMMP1L, CD59, ABTB2, FAM153B, RIMS1
